Organism: Homo sapiens
Source: Harmonizome dataset CTD Gene-Disease Associations
Set type: disease
Association: gene-disease associations by manual literature curation
Measurement: association by literature curation

Genes (144):
PON1, ACHE, ESR1, CYP2B6, AR, NR1I2, CAT, CYP3A4, ALB, CYP1A2, GPT, CYP1A1, CYP19A1, BCHE, MYC, ESR2, TP53, TH, CASP3, BCL2, PGR, BAX, CHRM2, ABCB1, GOT1,
GSR, SLC18A2, SOD1, SLC6A3, HSPA4, TTR, NEFH, ACE, DBH, IFNG, ACVR1C, CASP9, NR1I3, CYCS, NFKB1, GSTT1, FSHB, CYP2E1, ALK, GRIK3, STAR, TNF, FOS, PRL, AHR,
EPHX1, JUN, NCAM1, CCND1, IL2, IL1R1, BIK, ACOT11, SLC6A2, SST, NEFM, NTRK3, IL1B, GADD45A, BAK1, ABCG2, P2RY4, TRIB3, CTSB, CYP26A1, NEFL, FZD9, IL10, SLC34A2, THRA,
SLC22A1, BDNF, NFE2L2, APBB1, THRB, GRIA4, CHRNA3, CYP11A1, CASP7, CHRNA4, CYP2C19, GRM2, CARD8, GJA1, VIM, MAPK1, FGF12, FAAH, CCNB1, ODC1, COL1A1, ANKRD20A11P, CYP3A5, NGFR, IFNB1,
GRK3, VEGFC, SOD2, PCNA, GSTP1, GCLC, NEUROG3, CAMTA2, KIT, FAS, MGMT, ADAM23, DRD2, LILRA4, RET, RPS27, CDKN3, IGF1, SCD, ACLY, NTN1, SLC2A13, SLC25A5, ALDH2, NOS2,
NTRK2, ALDH5A1, INHA, GFAP, CDKN1A, GPX1, GRB14, MAPK3, GSX2, ZNF285, NTNG2, CHRM4, SLC10A1, SIRPA, PLXDC1, PIGC, CHRM1, GSK3B, ALAS1

Gene set: Agricultural Workers' Diseases
Link: http://ctdbase.org/detail.go?type=disease&acc=MESH:D000382
